Organism: Mus musculus
Source: Mouse Genome Informatics, Mammalian Phenotype annotations of single-gene genotypes

Genes whose perturbation gives this phenotype (5):
- Ceacam1 (CEA cell adhesion molecule 1): Ceacam1<tm1Bcn>/Ceacam1<tm1Bcn> PMID:11483763; Ceacam1<tm1.1Fta>/Ceacam1<tm1.1Fta> PMID:20410265
- Dpp4 (dipeptidylpeptidase 4): Dpp4<em1Rba>/Dpp4<+> PMID:27892925
- Fgl2 (fibrinogen-like protein 2): Fgl2<tm1Pam>/Fgl2<tm1Pam> PMID:12840059
- Kctd9 (potassium channel tetramerisation domain containing 9): Kctd9<em1Beij>/Kctd9<em1Beij> PMID:31024568
- Pla2g2d (phospholipase A2, group IID): Pla2g2d<tm1.1Mhg>/Pla2g2d<tm1.1Mhg> PMID:26392224

Phenotype: decreased susceptibility to Coronaviridae infection induced morbidity/mortality
decreased likelihood that an organism will display the expected moribund state caused by a Coronaviridae infection or from components of or toxins produced by a virus from this Family
Identifier: MP:0031047
Synonyms: increased resistance to Coronaviridae infection induced morbidity/mortality; reduced sensitivity to Coronaviridae infection induced morbidity/mortality
Parent terms: is a decreased susceptibility to Coronaviridae infection; is a decreased susceptibility to Riboviria infection induced morbidity/mortality
